Pathway: Quinidine Action Pathway
Species: Homo sapiens
Database: SMPDB, Enrichment Map gene sets
Identifier: SMP0000323

Genes (47):
- ABCC8 (ATP binding cassette subfamily C member 8)
- ABCC9 (ATP binding cassette subfamily C member 9)
- ADRB1 (adrenoceptor beta 1)
- ALG10B (ALG10 alpha-1,2-glucosyltransferase B)
- ATP1A1 (ATPase Na+/K+ transporting subunit alpha 1)
- ATP1A2 (ATPase Na+/K+ transporting subunit alpha 2)
- ATP1A3 (ATPase Na+/K+ transporting subunit alpha 3)
- ATP1A4 (ATPase Na+/K+ transporting subunit alpha 4)
- ATP1B1 (ATPase Na+/K+ transporting subunit beta 1)
- ATP1B2 (ATPase Na+/K+ transporting subunit beta 2)
- ATP1B3 (ATPase Na+/K+ transporting subunit beta 3)
- ATP1B4 (ATPase Na+/K+ transporting family member beta 4)
- ATP2A2 (ATPase sarcoplasmic/endoplasmic reticulum Ca2+ transporting 2)
- CACNA1C (calcium voltage-gated channel subunit alpha1 C)
- CACNA1G (calcium voltage-gated channel subunit alpha1 G)
- CACNA1H (calcium voltage-gated channel subunit alpha1 H)
- CACNA2D2 (calcium voltage-gated channel auxiliary subunit alpha2delta 2)
- CACNB1 (calcium voltage-gated channel auxiliary subunit beta 1)
- CHRM2 (cholinergic receptor muscarinic 2)
- DLG1 (discs large MAGUK scaffold protein 1)
- FXYD2 (FXYD domain containing ion transport regulator 2)
- HCN4 (hyperpolarization activated cyclic nucleotide gated potassium channel 4)
- KCNA5 (potassium voltage-gated channel subfamily A member 5)
- KCND3 (potassium voltage-gated channel subfamily D member 3)
- KCNE1 (potassium voltage-gated channel subfamily E regulatory subunit 1)
- KCNE2 (potassium voltage-gated channel subfamily E regulatory subunit 2)
- KCNH2 (potassium voltage-gated channel subfamily H member 2)
- KCNIP2 (potassium voltage-gated channel interacting protein 2)
- KCNJ11 (potassium inwardly rectifying channel subfamily J member 11)
- KCNJ2 (potassium inwardly rectifying channel subfamily J member 2)
- KCNJ3 (potassium inwardly rectifying channel subfamily J member 3)
- KCNJ4 (potassium inwardly rectifying channel subfamily J member 4)
- KCNJ5 (potassium inwardly rectifying channel subfamily J member 5)
- KCNJ8 (potassium inwardly rectifying channel subfamily J member 8)
- KCNK1 (potassium two pore domain channel subfamily K member 1)
- KCNQ1 (potassium voltage-gated channel subfamily Q member 1)
- PLN (phospholamban)
- PRKACA (protein kinase cAMP-activated catalytic subunit alpha)
- PRKAR1A (protein kinase cAMP-dependent type I regulatory subunit alpha)
- RYR2 (ryanodine receptor 2)
- SCN5A (sodium voltage-gated channel alpha subunit 5)
- SLC8A1 (solute carrier family 8 member A1)
- SNTA1 (syntrophin alpha 1)
- SNTB1 (syntrophin beta 1)
- SNTB2 (syntrophin beta 2)
- TPM1 (tropomyosin 1)
- TPM2 (tropomyosin 2)
